# REST human tf ARCHS4 coexpression

Organism: Homo sapiens
Source: Enrichr library ARCHS4 TFs Coexp
Set type: genes whose expression correlates most with the named gene across public RNA-seq samples
Resource: http://amp.pharm.mssm.edu/archs4

Genes (299):
AASS, ABHD12B, AC013399.3, ADAM10, ADAMTS19, AHCTF1, AK4, AMD1, APELA, APEX1, APPL1, AQR, ARFGEF1, ARGLU1, ARHGAP11A, ARHGAP42, ARL5A, ARMC8, ASH2L, ASXL2, ATG3, BAG4, BARD1, BCAT1, BCCIP,
BCLAF1, BEND3, BEND4, BRCA2, BRWD3, BUB1, BUB1B, C13orf42, CARNMT1, CBL, CCDC117, CCNB1, CCNG1, CCT4, CDCA2, CDCA7L, CDK13, CDYL, CEBPZ, CENPA, CENPE, CENPU, CH507-9B2.2, CHD1, CNOT1,
COMMD1, CPSF2, CRIPTO, CSE1L, CSNK2A2, CTCF, CYP2S1, DAZL, DCAF13, DCP2, DCPH1, DDX18, DDX43, DDX46, DEK, DEPDC1B, DESI2, DHX33, DIAPH2, DNAJC13, DNMT3L, DOCK11, DPPA2, DPPA4, EEF1B2P3,
EIF3A, EIF3E, EIF3M, EIF4B, EIF4EBP2, ERCC6L, ESCO1, ESRP1, FAM162B, FGF4, FXR1, FZD7, G2E3, G3BP1, GALNT1, GDF3, GDI2, GINS1, GJA1, GPBP1L1, GTF2H2C, HEATR1, HELLS, HELZ, HMMR,
HNRNPA1, HNRNPA1P6, HORMAD1, HPS3, HSPD1, ICE2, IPO5, IQGAP2, IREB2, JADE1, JARID2, JMJD1C, KDM6A, KHDC1L, KIF15, KIF20B, KIF23, KIT, KLRG2, KNOP1, KRIT1, L1TD1, LARP4, LARS1, LENG1,
LIN28A, LRBA, LSM14A, LUZP4, LYPLA1, MAP3K1, MAP7D3, MBTD1, MCM6, MED13, MEX3C, MGA, MIS18BP1, MOB1A, MRE11, MRPL54, MRS2, MSH2, MSH6, MTA3, MTIF3, MYSM1, NAA25, NAA50, NANOG,
NANOGP8, NASP, NCAPG, NDC1, NIPBL, NLRP2, NLRP7, NPM1, NR6A1, NSD1, NSMAF, NUDT21, NUFIP2, NUP153, NUP50, NUP54, OR7E126P, OR7E46P, OTUD4, PAICS, PDS5A, PHF20L1, PHF3, PIK3C2A, PNN,
POU2F1, POU5F1, PPAT, PPP1CC, PPP4R2, PRDM14, PRDX1, PRIM1, PRKCI, PRPF40A, PRR14L, PSME4, PTBP3, PTPN12, PUM3, QSER1, RANBP2, RAP1B, RBL1, RBM12, RBMS1, RBPMS2, RCC2, RCOR1, RESF1,
RIF1, RIOK1, RNF138, RP11-112N19.1, RP11-126O22.1, RP11-240B13.2, RP11-255H23.2, RP11-395M19.1, RP11-972K6.1, RP13-228J13.6, RP5-1106E3.1, RPL4, RPL5, RPS26P6, RPS26P8, RPS6, RRAS2, RSL1D1, RYK, SALL4, SASS6, SBNO1, SCAF11, SCAF8, SEC14L1P1,
SEMA6A, SINHCAF, SIRT1, SKA3, SLC16A1, SLC39A10, SLC66A3, SLC7A3, SLK, SLTM, SMAD4, SMARCA5, SMARCC1, SMC3, SMC4, SNX5, SP3, SPIC, SPTLC2, SRRM1, STIL, STK26, STRBP, STT3B, STYX,
SYNCRIP, TAF4B, TAMM41, TCEA1, TENT5B, TERF1, TET1, TFAP2C, TGIF1, TGIF2, TGS1, TICRR, TJP1, TLK2, TMEM170A, TOPORS, TPP2, TPR, TRAPPC8, TRIM71, TRIM75, TTK, U2SURP, USO1, USP1,
USP28, USP44, VASH2, VN1R87P, VPS13A, WAPL, WDHD1, WDR43, WEE1, WWC2, XPO1, XRCC5, XRN2, YES1, ZBTB24, ZFP42, ZIC2, ZMYM4, ZNF207, ZNF217, ZNF486, ZNF649, ZNF676, ZNF732
